Organism: Xenopus tropicalis
Source: Gene Ontology annotations
Aspect: biological process
Evidence codes: IBA biological aspect of ancestor; IEA electronic annotation; ISS sequence or structural similarity

Genes annotated directly (11):
- ctif (CBP80/20-dependent translation initiation factor): acts upstream of or within, ISS
- dcp2 (decapping mRNA 2): acts upstream of or within, IEA
- dhx34 (DEAH-box helicase 34): involved in, IBA
- ncbp1 (nuclear cap binding protein subunit 1): acts upstream of or within, ISS | involved in, IBA
- pnrc2 (proline rich nuclear receptor coactivator 2): acts upstream of or within, ISS | involved in, IBA
- pym1 (PYM homolog 1, exon junction complex associated factor): acts upstream of or within, ISS
- smg5 (SMG5 nonsense mediated mRNA decay factor): involved in, IBA
- smg7 (SMG7 nonsense mediated mRNA decay factor): involved in, IBA
- smg8 (SMG8 nonsense mediated mRNA decay factor): acts upstream of or within, IEA; ISS | involved in, IBA
- smg9 (SMG9 nonsense mediated mRNA decay factor): acts upstream of or within, IEA; ISS | involved in, IBA
- upf3a (UPF3A, regulator of nonsense mediated mRNA decay): acts upstream of or within, IEA

Genes annotated directly: acts upstream of or within, IEA | involved in, IBA (5):
smg1, smg6, upf1, upf2, upf3b

Further genes annotated to more specific terms (2):
skic8, skic2

GO term: nuclear-transcribed mRNA catabolic process, nonsense-mediated decay
The nonsense-mediated decay pathway for nuclear-transcribed mRNAs degrades mRNAs in which an amino-acid codon has changed to a nonsense codon; this prevents the translation of such mRNAs into truncated, and potentially harmful, proteins.
Identifier: GO:0000184
Synonyms: mRNA breakdown, nonsense-mediated decay; mRNA catabolic process, nonsense-mediated; mRNA catabolism, nonsense-mediated; mRNA degradation, nonsense-mediated decay; nonsense-mediated mRNA decay; nuclear mRNA catabolic process, nonsense-mediated decay
Parent terms: is a nuclear-transcribed mRNA catabolic process
Child terms with annotated genes: nuclear-transcribed mRNA catabolic process, 3'-5' exonucleolytic nonsense-mediated decay (2)
